Organism: Macaca mulatta
Source: Gene Ontology annotations
Aspect: molecular function
Evidence codes: IBA biological aspect of ancestor; IEA electronic annotation

Genes annotated directly (1):
- PORCN (porcupine O-acyltransferase): enables, IEA; IBA

GO term: palmitoleoyltransferase activity
Catalysis of the transfer of a palmitoleoyl group, a 16-carbon monounsaturated fatty acid (C16:1), to an acceptor molecule.
Identifier: GO:1990698
Parent terms: is a acyltransferase activity, transferring groups other than amino-acyl groups
